Organism: Homo sapiens
Source: ChEA3 tissue library, urinary
Content: genes co-expressed with the factor in samples of this tissue

Co-expressed genes (300):
RHAG, GATA1, VPREB1, NFE2, AHSP, HBM, IGLL1, EPB42, HBBP1, HBZ, RHCE, TMCC2, CD79B, ALAS2, DNTT, PHOSPHO1, HBA1, CD7, HBG1, KIR2DL3, KIR3DS1, MYL4, HBE1, HBB, IFIT1B,
TCL1A, TRBV21-1, TSPAN32, RAG2, SNCA, HBA2, TRDV2, RBM38, S1PR4, GYPB, RAG1, CSH1, TRAV1-1, HBG2, PTCRA, SPTA1, ZAP70, VPREB3, C11orf21, CCR7, CDKN2D, HEMGN, HBQ1, ICOS, TRH,
KIR2DS5, TRAV2, LYL1, TRAV3, DCAF12, TSPO2, GYPA, KEL, IGLV3-6, TRBV18, R3HDM4, TBC1D10C, CORO1A, PRSS57, OR2W3, PLD4, AOX2P, TRBV6-5, ZNF736P8Y, TRIM58, TRBV4-2, CD5, RUNDC3A, TRAV15, RUBCNL,
BLACE, TRBV9, CD19, TRAV8-6, KIR2DL1, TRBV7-4, SEPTIN1, ATP2A3, CARMIL2, KIR2DS1, TRAV21, AC104389.1, TRAV10, SLC25A37, TRAV13-1, SLC20A1P1, AC008984.6, RASAL3, IL21R, RASGRP2, GZMB, TRBV24-1, RTP5, GP9, CSH2,
CD79A, DTX1, CTD-3214H19.16, ANK1, BRD9P1, OR5BR1P, CCR12P, TRAV41, LCN6, OR10Z1, LIMD2, CTB-164L20.1, PRG2, GPA33, LTA, CTD-2014N11.2, ZSCAN5B, KCNK17, LRRC38, RP1-69E11.3, RP11-167P22.5, PTPRCAP, TRGV9, IFNA5, PPBP,
SFR1P2, OR10AH1P, HMBS, KRT19P3, DIO3, KRT72, TRBV2, TRBV7-3, GYPC, CTD-2545M3.6, MMP3, TMIGD2, RP11-588F10.1, ARHGAP45, GPR132, NCR3, TRAV26-1, NPM1P13, RBM22P12, SLC25A39, TRBV23-1, LY6G6F, RP11-288G3.3, TUBB1, RP11-864G5.1,
GZMM, RP11-56O18.1, TRBV5-1, RP11-680H20.1, PF4, KIR2DS4, GH1, RPL19P13, OR10Q1, IRF4, TRAV17, MRPL42P2, TCF7, TRBV5-6, RP11-216L13.16, NFKBID, ARHGAP9, KNOP1P5, ADORA2A, VN1R104P, USP9YP28, HMGB3P12, SLC4A1, TRBV4-1, FKBP8,
TRBV19, ARHGEF1, AC104698.2, OR2L2, VN1R65P, RP11-151H2.1, TCEAL4P1, TNFRSF4, PTP4A1P3, RP4-560B9.4, RUNX3, TRBV29-1, RP4-781L3.1, TRBV12-5, TRIM10, AC009518.2, KRT18P13, FMNL1, GJA8, GCK, CD3E, MIMS2, MS4A3, IQCF5, RP11-113D6.9,
TMC8, BIN2, OR56A7P, ARID5A, SOFU1, RP11-184B22.2, TAMALIN, PARVG, CREM, SH2D1A, LEF1, ADIPOR1, SAPCD2P3, RP11-219H23.2, CCDC88B, RCSD1, IL20, RPL12P45, SUMO2P18, IGKV1-37, CLC, IFNA13, ICAM3, RPL35AP15, CHGA,
NCF1B, SIPA1, PAX5, RP1-49C23.1, JAK3, FGFBP2, RP11-313H3.1, CBFA2T3, LILRA4, NIBAN3, TRBV10-3, BCL2L11, BTK, LTB, DBH, SELPLG, IFNWP5, SLA2, BPGM, SH2D4B, CXCL8, VAV1, RP11-272J7.6, TRAV23DV6, ASCL3,
SPTB, PIK3CD, IRF7, ARRDC2, RARS1P1, ARHGAP4, P2RY8, RRM2P2, SPMIP10, TRBV12-3, TRBV6-6, MYB, RP11-476B13.2, AP000593.6, AKR1D1P1, EIF1P5, PIM1, KRT18P53, RP11-536C10.9, CARTPT, AC009477.7, SIAH2, HPDL, FECH, RP11-172C16.5,
KDM6B, ACAP1, CLEC1B, RELB, XK, RPL21P104, FOXP3, IRF8, MLC1, BACH2, NKG7, GHRH, RP11-707O23.5, PIK3R5, PTPN7, RP11-331F4.1, IL27RA, SMAP2, CLEC4C, RP11-62E14.2, CCNG2P1, METTL21C, ADGRE5, ST13P13, SELL

Transcription factor: KLF1 (KLF transcription factor 1)
